HMDB Metabolites of Enzymes
Organism: Homo sapiens
Source: Harmonizome
Biomolecular interactions between metabolites and proteins, such as processing enzymes, curated from literature

HSD17B7, NSDHL (3-Keto-4-methylzymosterol)
ADA (Vidarabine)
CYP2C19, CYP2C9 ((+)-Limonene)
LNPEP (Angiotensin IV)
CYP4F11, CYP4F2, CYP4F22, CYP4F3, CYP4F8 (20-Hydroxy-leukotriene B4; The 20-hydroxy derivative of leukotriene B4. (Chemical Entities of Biological Interest Ontology, CHEBI_15646))
ADRB1, ADRB2, CYP2D6 (Nebivolol)
FDPS (Pamidronate)
DRD1, DRD2, HTR2A, HTR2C (Loxapine; A dibenzoxazepine that has formula C18H18ClN3O. (Chemical Entities of Biological Interest Ontology, CHEBI_50841))
STS, SULT2B1 (Androsterone sulfate; A steroid sulfate that is the 3-sulfate of androsterone. (Chemical Entities of Biological Interest Ontology, CHEBI_83037))
ABCB1, CYP2C8, CYP3A4, DPP4 (Sitagliptin; A triazolopyrazine that exhibits hypoglycemic activity. (Chemical Entities of Biological Interest Ontology, CHEBI_40237))
CA1 (Methocarbamol)
BCHE, CHRNA2, GRIN3A, HTR3A, SCN10A, SLC6A3 (Procaine; A benzoate ester, formally the result of esterification of 4-aminobenzoic acid with 2-diethylaminoethanol but formed experimentally by reaction of ethyl 4-aminobenzoate with 2-diethylaminoethanol. (Chemical Entities of Biological Interest Ontology, CHEBI_8430))
EPHX2 ((9S,10S)-9,10-dihydroxyoctadecanoate; Conjugate base of (9S,10S)-9,10-dihydroxyoctadecanoic acid. (Chemical Entities of Biological Interest Ontology, CHEBI_58797))
GNRHR, GNRHR2 (Nafarelin)
CYP2D6, DRD2, DRD3, DRD4, HTR2A, SIGMAR1 (Remoxipride)
ATP1A1, CYP11A1, SLCO1B1, SLCO4C1 (Digoxin; Digitoxin beta-hydroxylated at C-12. A cardiac glycoside extracted from the foxglove plant, Digitalis lanata, it is used to control ventricular rate in atrial fibrillation and in the management of congestive heart failure with atrial fibrillation, but the margin between toxic and therapeutic doses is small. (Chemical Entities of Biological Interest Ontology, CHEBI_4551))
CYP2D6, CYP3A4, DRD2 (Prochlorperazine; A member of the class of phenothiazines that is 10H-phenothiazine having a chloro substituent at the 2-position and a 3-(4-methylpiperazin-1-yl)propyl group at the N-10 position. (Chemical Entities of Biological Interest Ontology, CHEBI_8435))
CYP2C9 (Sulfisoxazole; A sulfonamide antibacterial with an oxazole substituent. It has antibiotic activity against a wide range of gram-negative and gram-positive organisms. (Chemical Entities of Biological Interest Ontology, CHEBI_102484))
CYP19A1 (Testolactone)
CYP19A1, CYP3A4, CYP3A5, CYP3A7, OPRM1 (Levomethadyl Acetate)
SELP, ST3GAL6 (Sialyl-Lewis X)
CYP2D6, CYP3A4, SCN5A, SCN9A (Ranolazine)
ABCG2, CYP1A1, CYP1A2, SCN5A, SLC7A11 (Riluzole)
ABCB1, BCHE, HRH2 (Nizatidine)
CAT, EPX, LPO, MPO, PPME1, PRDX6 (Methanol)
HSD3B7 (7alpha,25-Dihydroxy-4-cholesten-3-one; A cholestanoid that has formula C27H44O3. (Chemical Entities of Biological Interest Ontology, CHEBI_81013))
CYP1A2, CYP2E1, PTGS1, PTGS2 (Acetaminophen)
CYP3A4, CYP3A5, DPP4 (Saxagliptin)
CYP2B6, CYP3A4 (Thiotepa)
ACOX1, ACOX3 (Tetracosahexaenoyl CoA)
